microRNA set: general adaptation syndrome, behavioral process (GO:0051867)
Species: Mus musculus
Database: miEAA, GO Annotations indirect mature

microRNAs (8):
- mmu-miR-541-5p
- mmu-miR-1897-5p
- mmu-miR-425-5p
- mmu-miR-5124a
- mmu-miR-362-5p
- mmu-miR-199a-5p
- mmu-miR-129-5p
- mmu-miR-24-3p
